SULINDAC
Homo sapiens, Enrichr library DGIdb Drug Targets 2024

Set type: protein targets of a drug or compound
Resource: https://dgidb.org/

Genes (14):
BIRC5, CYP1A2, CYP2C19, CYP2C9, CYP3A4, EHMT2, KDM4E, MYC, PIK3CA, PTGS1, PTGS2, RXRA, TAC1, TNFRSF10A
